Set: TG(18:4(6Z,9Z,12Z,15Z)/18:3(6Z,9Z,12Z)/20:5(5Z,8Z,11Z,14Z,17Z))
Species: Homo sapiens
Database: Harmonizome dataset HMDB Metabolites of Enzymes
Link: http://www.hmdb.ca/metabolites/HMDB55455
Set type: metabolite
Association: protein-metabolite associations by manual literature curation
Measurement: association by literature curation

Genes (34):
CES1 PLB1 DGAT1 PNLIPRP1 PNPLA3 CEL MGLL PNPLA4 P4HB CPT2 CETP LIPF LIPA PNLIP MOGAT3 DGAT2 LPL CPT1B MOGAT2 APOA1 LIPG MTTP MOGAT1 APOE APOC3
PNLIPRP2 LIPE APOA4 CD36 APOA5 CPT1A LIPC SLC27A1 APOB
